Set: MAPK8
Species: Homo sapiens
Database: Enrichr library KEA 2015
Set type: substrates of a kinase
Resource: http://amp.pharm.mssm.edu/Enrichr

Genes (225):
RNMT, KRT8, NCOA3, PLEC, NFIC, ITCH, AAK1, DIABLO, SLC41A3, HNRNPF, DNM1, REST, CDK16, SRRT, GJA1, FUBP1, ZNF516, NDEL1, CEP43, ABCB9, PXN, DUSP8, JUN, ISL2, RBM15,
CLASP1, EEF1A2, H2AX, MAPK8IP3, TP53, FOXO4, AKAP1, EEF2, MAPT, PPM1J, SYMPK, APLP2, SEPTIN5, ANAPC1, NEFM, NFATC4, AHNAK, MEF2D, NPM1, MAD1L1, SPAST, SREBF1, CUL3, SNRNP70, NR4A1,
JUND, LAT, SP1, TAF3, TOPORS, HSF1, DEAF1, MAFB, MEF2A, JDP2, SMAD2, MCL1, CACNB4, FAS, ZC3HAV1, SMAD4, STAT3, LRRFIP1, IRF3, KLF16, ANK2, HNRNPH2, ELK3, CTNND2, BCL2,
PRDM2, CAST, EWSR1, KDM5C, RAD18, ARID1A, TNFRSF1B, HDGF, DYNC1LI2, CALD1, DCX, ESR1, CASKIN1, NFIB, PRRC2A, IRF2BPL, PAX2, RXRA, SHC1, AR, MAP4, BPTF, DPYSL2, RBMX, IKBKG,
S100A11, BAD, STMN2, SOX11, NFIA, SRC, PPARG, SIRT1, BLM, PAK5, SFN, CDKN1A, BSN, MAP4K4, STK4, MAP1S, STAT5B, CDC25B, H3-3B, SCML2, ERBIN, MAP1B, SYN1, CTNNB1, EIF4ENIF1,
MYC, UBR1, SSBP4, TWIST1, MAP3K11, PRICKLE3, BCL2L11, YWHAZ, BCL2L1, ATXN7, CDK13, BMAL1, PHC3, TLK2, SNN, SMARCC2, PTTG1, CDC25C, STMN1, MAPKAPK2, CTNNA2, HNRNPK, NR3C1, CCNT2, RAP1GAP,
FLII, POFUT4, SF3B1, ADD2, HDAC6, NF1, RARA, STAT6, PCDH1, RPS6KB1, PPP1R1B, CEBPB, KCNMA1, GOLGA2, RPS6KA3, STAT1, ZEB1, BUB3, NASP, CNOT4, EPS8L2, SUGP2, FZR1, CTBP1, DAB1,
ZMYM2, MATK, MAPK8IP1, CDC23, ABL1, JUNB, BCLAF1, BMF, PLA2G4A, MAPKAPK5, TP53BP1, DLGAP2, NSUN5, NMT1, RTN4, COIL, CEBPE, LMNA, ADCY6, CHRM2, NFATC2, PSMD4, EIF4G1, ATN1, MKNK2,
ESRRA, RREB1, LEF1, ATF2, TMEM245, DCLK1, CHEK2, CDT1, CDC27, GYS1, AIMP1, APP, TPD52L2, YWHAB, SRRM2, POGZ, DES, ADRB2, LIMD1, IRS1, IRS2, ELF2, PAK6, CIC, EEF2K
